branchiootic syndrome 1
Xenopus laevis, Alliance of Genome Resources disease annotations

A branchiootic syndrome that has material basis in heterozygous mutation in the EYA1 gene on chromosome 8q13.

Identifier: DOID:0061209
Synonyms: BOS1; BO syndrome 1
Parent terms: is a autosomal dominant disease; is a branchiootic syndrome
Evidence codes: IEA electronic annotation

Associated genes (2):
- eya1.S (EYA transcriptional coactivator and phosphatase 1 S homeolog): implicated via orthology, IEA based on EYA1 (Hsa)
- eya1.L (EYA transcriptional coactivator and phosphatase 1 L homeolog): implicated via orthology, IEA based on EYA1 (Hsa)
